Organism: Mus musculus
Source: Rat Genome Database disease ontology annotations
Evidence codes: IAGP association of genotype and phenotype; IMP mutant phenotype; ISO sequence orthology

Genes annotated directly (10):
- Itm2b (integral membrane protein 2B): IAGP from MouseDO
- Apoe (apolipoprotein E): ISO from CTD PMID:11061249
- Psen1 (presenilin 1): ISO from GAD PMID:15118671
- Apoa1 (apolipoprotein A-I): IMP PMID:20739292
- Ccr1 (C-C motif chemokine receptor 1): ISO PMID:14595653
- App (amyloid beta precursor protein): ISO from CTD PMID:21520056; ISO from CTD PMID:31939705
- Mme (membrane metallo endopeptidase): ISO PMID:17021406 | severity, ISO PMID:21382117
- Aoc3 (amine oxidase, copper containing 3): ISO PMID:17393059
- Olr1 (oxidized low density lipoprotein (lectin-like) receptor 1): ISO PMID:16328515
- Aqp4 (aquaporin 4): ISO PMID:21107133

Further genes annotated to more specific terms (2):
Cfhr1 Cst3

Disease: cerebral amyloid angiopathy
An amyloidosis where amyloid protein progressively deposits in cerebral blood vessel walls with subsequent degenerative vascular changes that usually result in spontaneous cerebral hemorrhage, ischemic lesions and progressive dementia.
Identifier: DOID:9246
Synonyms: amyloid angiopathy; Amyloidosis - cerebral; cerebral amyloid angiopathies; congophilic angiopathies; Congophilic Angiopathy; Dutch hereditary cerebral amyloid angiopathy
Parent terms: is a cerebral arterial disease; is a inherited metabolic disorder; is a amyloidosis
Child terms with annotated genes: CST3-related cerebral amyloid angiopathy (3); APP-related cerebral amyloid angiopathy (2); ITM2B-related cerebral amyloid angiopathy 1 (1); ITM2B-related cerebral amyloid angiopathy 2 (1)
